# RP11-127L20.5

Organism: Homo sapiens
Source: miEAA, NPInter mature

microRNAs (3):
hsa-miR-221-3p, hsa-miR-376b-3p, hsa-miR-494-3p
